rRNA (cytosine-C5-)-methyltransferase activity
Saccharomyces cerevisiae S288C, Gene Ontology annotations

Catalysis of the transfer of a methyl group from S-adenosyl-L-methionine to cytosine to form 5-methylcytosine in small subunit ribosomal RNA.

Identifier: GO:0009383
Parent terms: is a C-methyltransferase activity; is a rRNA (cytosine) methyltransferase activity
Aspect: molecular function
Evidence codes: EXP inferred from experiment; IBA biological aspect of ancestor; IDA direct assay; IGI genetic interaction; IMP mutant phenotype

Genes annotated directly (3):
- NCL1 (tRNA (cytosine-C5-)-methyltransferase): enables, IBA
- NOP2 (rRNA (cytosine-C5-)-methyltransferase NOP2): enables, IDA PMID:23913415; IGI with RCM1 PMID:23913415; IMP PMID:23913415; EXP PMID:26196125; 1 more
- RCM1 (rRNA (cytosine-C5-)-methyltransferase RCM1): enables, IDA PMID:23913415; IGI with NOP2 PMID:23913415; IMP PMID:23913415; IDA PMID:25125595; 2 more
